Organism: Homo sapiens
Source: ChEA3 tissue library, hematopoietic
Content: genes co-expressed with the factor in samples of this tissue

Co-expressed genes (300):
RP11-332G1.1, RNF212B, RPL23AP1, HMGB1P35, HNRNPA1P25, AC017083.2, CARF, MINDY2, ZFP82, RP11-2C24.5, CASK, GNMT, SETP11, RP11-453E17.4, ATP6V1C1, GUSBP9, RP11-632K20.2, FAR2P1, RP11-204M4.2, FMO4, GSTA7P, PHF3, CPO, RHNO1, RP11-262H14.11,
UBE2Q2P4Y, UBE2Q2P5Y, KLKB1, NKRF, BANF2, RP11-643G16.4, KIF28P, ATP10D, MGST3, ABHD13, TAF11, GNPAT, H3P12, PARP4, VCF2, SNRPGP14, CCDC171, AC073264.6, RPL31P11, C20orf96, PARP4P3, RMC1, UTP20, MS4A5, CLEC19A,
HOMEZ, SNX18P3, SLC38A6, FUBP3, RP11-59H1.1, IFIT3, CTD-2319I12.10, SOX18, NUDT10, EID2B, PIAS1, RP11-313J2.1, RP11-403E24.1, AC009963.6, CHRDL2, H2BC20P, PARG, RP11-75L1.2, ERAL1, SPMIP2, CDKAL1, RP11-68I18.2, ALDH3A1, RP11-635N19.2, RARRES2P11,
EEF1A1P3, APOL2, BEX2, ICA1, PROM1, CDC27P1, RP11-325E14.5, RP11-337A23.5, SCAI, NXPE3, RP11-798K23.5, DNAJC7, RRN3P1, EPGN, AC010886.2, SNX10, GAPDHP42, PRRC1, SLC16A9, ZNF808, GTF2A1, SLC9A8, TSLIG3A, RASGEF1B, RP11-801G16.2,
ANKRD10, PPP1R1B, AC009977.1, CCDC175, MPHOSPH9, OR10K1, EEF1B2P3, OR2A20P, PPP2CB, PSMA5, RPS27AP3, SATB1, SLAMF9, ZNF567, RP11-72K17.2, ZNF878, ATF6, CYP2J2, CCDC136, EEF1DP3, FAM9C, NTN5, FAM13B, SPATS2L, RP11-405A12.1,
YWHABP2, RP11-95J11.1, MYO18A, LANCL1, C2orf66, SLC20A2, POGLUT2, TRMT10B, ASB10, MYH15, PNMA8B, FAM111A, NFE2L3P1, RBM39, IKZF4, GPATCH8, PTPRZ1, RP11-474L23.3, ARMC3, AC096921.2, FSTL4, LARP4, FBXO7, IRAK1BP1, SETBP1,
RP11-16E23.4, POLR2H, CWF19L2, RP11-57G10.1, LNPK, CLEC2D, FOXN2, TSPAN3, RPL12P4, CEP97, FNTA, CFDP1, MMP24OS, CTD-2503O16.3, HIGD1AP14, COX4I1P2, HMGN2P34, FCHSD2, MISO1, BOD1, ABCC13, NDUFA5P11, TMEM43, PCBD1, ARGFXP1,
CABP5, CYP2U1, RP11-514P8.6, RANBP6, MYCT1, MSH2, SEC14L4, TGFBR3L, GOLGA8A, ARX, TRIP12, INSYN2B, AC024937.2, FER, AGBL1, RP11-460G11.2, ESD, NKX2-3, GPR171, AC091633.2, ZBTB10, RP1-179N16.3, KLF9, ZUP1, POLR3A,
ODAPH, ACSM3, PPP2R5C, DIRAS2, EVI2B, USP24, HRH4, PARP4P2, SUCLG2P4, DDX3X, MICAL2, ZNF843, PBLD, NFX1, NFE2L3, NRIP1, MASTL, OR11A1, RPL5, RP11-467H10.1, CSTL1, RP11-686D22.7, RUNDC3B, FHP1, ANKRD34C,
OCEL1, SMIM11, TNRC6C, NDNF, RP11-169L17.3, SLC22A11, ZNF658, TRMT13, XXBAC-B444P24.10, RRP1B, ALG1L6P, HRH1, CFHR1, RP11-417L14.1, AKR7L, ZNF761, CEP20, ARSJ, YBX1P3, TSTD2, CCDC160, CASP8AP2, FBXW11, ALOX15, RP11-569A2.2,
SLC44A1, CHD9, MED31, HLA-L, CCDC196, HAP1, RP11-583F2.6, HMGN1P10, RPS26P6, ENPP7P1, TGFBR1, ZNG1F, ISLR2, PHLDB3, RP11-548K12.6, ZZZ3, HACL2, ZNF234, FRMPD3, ACE, C19orf12, BMS1, SEPTIN4, PSG1, SEC14L1P1,
TCF23, RABGAP1, SDCCAG8, OR1AB1P, ARHGAP31, TBC1D24, OR7A5, GADL1, RP11-629F19.1, NELFA, ZNF594, RALGPS2, RPS21P1, AMZ1, HEATR6, DEFB109D, RP11-266L9.1, SENP1, TMEM256, MUC15, GART, MBP, ZNF525, SEC11A, ZCCHC4

Transcription factor: ZNF514 (zinc finger protein 514)
